Organism: Macaca mulatta
Source: Gene Ontology annotations
Aspect: molecular function
Evidence codes: IEA electronic annotation

Genes annotated directly (2):
- GGH (gamma-glutamyl hydrolase): enables, IEA
- APEH (acylaminoacyl-peptide hydrolase): enables, IEA

Further genes annotated to more specific terms (7):
- ASRGL1
- GGT1 (gamma-glutamyltransferase 1)
- GGT7 (gamma-glutamyltransferase 7)
- LOC700936 (glutathione hydrolase 1 proenzyme)
- LOC720345 (glutathione hydrolase 5 proenzyme)
- PGPEP1 (pyroglutamyl-peptidase I)
- TRHDE (thyrotropin releasing hormone degrading enzyme)

GO term: omega peptidase activity
Catalysis of the cleavage of non-standard peptide bonds releasing substituted amino acids such as pyroglutamate or cleave isopeptide bonds, such as many deubiquitinating enzymes.
Identifier: GO:0008242
Parent terms: is a peptidase activity
Child terms with annotated genes: leukotriene-C(4) hydrolase activity (1); beta-aspartyl-peptidase activity (1); pyroglutamyl-peptidase activity (2); gamma-glutamyl-peptidase activity (1); glutathione gamma-glutamate hydrolase (4)
